GOBP_MEIOTIC_SPINDLE_ORGANIZATION
Mus musculus, MSigDB 2026.2.Mm, GO biological process

meiotic spindle organization

Exact source: GO:0000212

Members (28):
Mei1 Aspm Espl1 Asb7 Katnal2 Wapl Golga2 Ska2 Atrx Washc1 Septin1 Washc5 Tubg1 Pten Ska3 Ppp2r1a Ndc80 Myh9 Ska1 Aurka Cenpe Ccnb2 Ddb1 Mos Tubg2
Dcaf13 Fbxo5 Dicer1
